regulation of filopodium assembly (GO:0051489)
Homo sapiens, miEAA, GO Annotations indirect mature

microRNAs (372):
hsa-miR-4455, hsa-miR-7112-3p, hsa-miR-6831-5p, hsa-miR-609, hsa-miR-3913-5p, hsa-miR-4648, hsa-miR-548g-3p, hsa-miR-363-3p, hsa-miR-93-3p, hsa-miR-3152-3p, hsa-let-7c-3p, hsa-miR-486-3p, hsa-miR-4526, hsa-miR-155-5p, hsa-miR-6513-5p, hsa-miR-6795-3p, hsa-miR-4801, hsa-miR-6818-5p, hsa-miR-4710, hsa-miR-4773, hsa-miR-6165, hsa-miR-198, hsa-miR-132-3p, hsa-miR-7111-3p, hsa-miR-21-3p,
hsa-miR-4747-5p, hsa-miR-376c-3p, hsa-miR-4516, hsa-miR-495-3p, hsa-miR-125a-3p, hsa-miR-5196-3p, hsa-miR-6716-5p, hsa-miR-2681-5p, hsa-miR-140-5p, hsa-miR-8060, hsa-miR-218-5p, hsa-miR-4682, hsa-miR-219a-2-3p, hsa-miR-221-3p, hsa-miR-423-3p, hsa-miR-33a-5p, hsa-miR-128-3p, hsa-miR-183-5p, hsa-miR-7850-5p, hsa-miR-3614-3p, hsa-miR-944, hsa-miR-1322, hsa-miR-574-5p, hsa-miR-6515-5p, hsa-miR-3934-3p,
hsa-miR-7977, hsa-miR-4756-3p, hsa-miR-4643, hsa-miR-92a-3p, hsa-miR-4699-3p, hsa-miR-4711-5p, hsa-miR-448, hsa-miR-6835-5p, hsa-miR-6771-3p, hsa-miR-337-3p, hsa-miR-219b-3p, hsa-miR-323b-5p, hsa-miR-4706, hsa-miR-4797-5p, hsa-miR-656-5p, hsa-miR-3941, hsa-miR-4749-5p, hsa-miR-324-3p, hsa-miR-3660, hsa-miR-3622a-5p, hsa-miR-122b-3p, hsa-miR-484, hsa-miR-3918, hsa-miR-125b-5p, hsa-miR-6805-3p,
hsa-miR-511-3p, hsa-miR-92b-3p, hsa-miR-548c-3p, hsa-miR-500a-5p, hsa-miR-5689, hsa-miR-6738-5p, hsa-miR-5007-5p, hsa-miR-890, hsa-miR-124-3p, hsa-miR-3616-5p, hsa-miR-3185, hsa-miR-183-3p, hsa-miR-216a-5p, hsa-miR-29c-3p, hsa-miR-670-3p, hsa-miR-4694-3p, hsa-miR-411-3p, hsa-miR-6873-3p, hsa-miR-557, hsa-miR-4672, hsa-miR-6803-5p, hsa-miR-6734-3p, hsa-miR-410-5p, hsa-miR-6749-3p, hsa-miR-3662,
hsa-miR-365b-5p, hsa-miR-1207-3p, hsa-miR-7152-5p, hsa-miR-3664-3p, hsa-miR-548aw, hsa-miR-362-3p, hsa-miR-4652-5p, hsa-miR-6842-5p, hsa-miR-924, hsa-miR-6826-3p, hsa-miR-329-3p, hsa-miR-4326, hsa-miR-744-5p, hsa-miR-4475, hsa-miR-466, hsa-miR-4528, hsa-miR-6751-5p, hsa-miR-4761-5p, hsa-miR-3127-5p, hsa-miR-19a-5p, hsa-miR-513b-5p, hsa-miR-454-3p, hsa-miR-18a-5p, hsa-miR-10b-5p, hsa-miR-488-3p,
hsa-miR-3670, hsa-miR-4762-3p, hsa-miR-5703, hsa-miR-451a, hsa-miR-619-5p, hsa-miR-4463, hsa-miR-6856-5p, hsa-miR-6506-5p, hsa-miR-6717-5p, hsa-miR-3688-5p, hsa-miR-520g-3p, hsa-miR-6807-3p, hsa-miR-4735-3p, hsa-miR-8053, hsa-miR-3122, hsa-miR-6817-3p, hsa-miR-627-5p, hsa-miR-101-3p, hsa-miR-3192-3p, hsa-miR-4272, hsa-miR-7110-5p, hsa-miR-3614-5p, hsa-miR-1227-5p, hsa-miR-6782-5p, hsa-miR-17-5p,
hsa-miR-3615, hsa-miR-204-5p, hsa-miR-20a-3p, hsa-miR-3613-5p, hsa-miR-149-5p, hsa-miR-6833-3p, hsa-miR-185-5p, hsa-miR-7856-5p, hsa-miR-6504-3p, hsa-miR-181c-5p, hsa-miR-1251-3p, hsa-miR-29a-3p, hsa-miR-19b-3p, hsa-miR-29b-3p, hsa-miR-152-3p, hsa-miR-4786-5p, hsa-miR-494-5p, hsa-miR-147a, hsa-miR-130a-3p, hsa-miR-19a-3p, hsa-miR-4452, hsa-miR-6806-5p, hsa-miR-7855-5p, hsa-miR-30a-5p, hsa-miR-493-5p,
hsa-miR-6797-5p, hsa-miR-139-3p, hsa-miR-374a-5p, hsa-miR-6890-3p, hsa-miR-4295, hsa-miR-32-5p, hsa-miR-6887-3p, hsa-miR-3675-3p, hsa-let-7a-2-3p, hsa-miR-6867-5p, hsa-miR-7847-3p, hsa-miR-545-3p, hsa-miR-6849-3p, hsa-miR-4793-5p, hsa-miR-581, hsa-miR-1249-5p, hsa-miR-1468-3p, hsa-miR-5186, hsa-miR-1302, hsa-miR-3919, hsa-miR-6077, hsa-miR-4262, hsa-miR-217-5p, hsa-miR-103a-3p, hsa-miR-6854-5p,
hsa-miR-539-5p, hsa-miR-6719-3p, hsa-miR-124-5p, hsa-miR-106b-5p, hsa-miR-4439, hsa-miR-133b, hsa-miR-194-5p, hsa-miR-4307, hsa-miR-4676-5p, hsa-miR-223-5p, hsa-miR-26a-5p, hsa-let-7b-5p, hsa-miR-561-3p, hsa-miR-4496, hsa-miR-4650-3p, hsa-miR-1270, hsa-miR-664a-3p, hsa-miR-218-1-3p, hsa-miR-4260, hsa-miR-4531, hsa-miR-620, hsa-miR-365a-5p, hsa-miR-5691, hsa-miR-6752-5p, hsa-miR-3910,
hsa-miR-212-3p, hsa-miR-5688, hsa-miR-887-5p, hsa-miR-552-3p, hsa-miR-148b-3p, hsa-miR-3921, hsa-miR-34a-3p, hsa-miR-181a-5p, hsa-miR-195-5p, hsa-miR-6804-3p, hsa-miR-3065-3p, hsa-miR-181d-5p, hsa-miR-4707-3p, hsa-miR-1914-3p, hsa-miR-4729, hsa-miR-375-3p, hsa-miR-23b-3p, hsa-miR-6758-5p, hsa-miR-573, hsa-miR-4667-3p, hsa-miR-506-3p, hsa-miR-130b-3p, hsa-miR-181b-5p, hsa-miR-224-5p, hsa-miR-7854-3p,
hsa-miR-3125, hsa-miR-6868-3p, hsa-miR-6859-5p, hsa-miR-450a-1-3p, hsa-miR-379-3p, hsa-miR-548as-3p, hsa-miR-6792-3p, hsa-miR-4776-3p, hsa-miR-335-5p, hsa-miR-19b-1-5p, hsa-miR-3926, hsa-miR-133a-3p, hsa-miR-4723-3p, hsa-miR-137-3p, hsa-miR-330-3p, hsa-miR-6769b-3p, hsa-miR-4524a-3p, hsa-miR-3200-5p, hsa-miR-524-5p, hsa-miR-1272, hsa-miR-7108-3p, hsa-miR-129-5p, hsa-miR-4499, hsa-miR-548s, hsa-miR-4768-5p,
hsa-miR-4423-3p, hsa-miR-7-5p, hsa-miR-301b-3p, hsa-miR-4684-5p, hsa-miR-764, hsa-miR-758-5p, hsa-miR-153-3p, hsa-miR-6858-3p, hsa-miR-5582-5p, hsa-miR-5003-3p, hsa-miR-548f-5p, hsa-miR-548x-5p, hsa-miR-4731-3p, hsa-miR-145-5p, hsa-miR-8485, hsa-miR-3190-5p, hsa-miR-4666b, hsa-miR-608, hsa-miR-4477a, hsa-miR-301a-3p, hsa-miR-148a-3p, hsa-miR-3074-5p, hsa-miR-2392, hsa-miR-452-3p, hsa-miR-4434,
hsa-miR-5195-3p, hsa-miR-5197-3p, hsa-miR-583, hsa-miR-30c-5p, hsa-miR-34a-5p, hsa-miR-3667-3p, hsa-miR-3680-3p, hsa-miR-4477b, hsa-miR-501-5p, hsa-miR-5011-3p, hsa-miR-6747-5p, hsa-miR-4653-5p, hsa-miR-8069, hsa-miR-3136-5p, hsa-miR-3183, hsa-miR-873-5p, hsa-miR-203a-5p, hsa-miR-4789-3p, hsa-let-7g-3p, hsa-miR-4298, hsa-miR-548g-5p, hsa-miR-6807-5p, hsa-miR-1-3p, hsa-miR-5194, hsa-miR-6828-5p,
hsa-miR-1238-3p, hsa-miR-3646, hsa-miR-18b-5p, hsa-miR-6880-5p, hsa-miR-1264, hsa-miR-107, hsa-miR-4691-5p, hsa-miR-4328, hsa-miR-196a-5p, hsa-miR-520h, hsa-miR-6730-3p, hsa-miR-6752-3p, hsa-miR-3914, hsa-miR-3927-3p, hsa-miR-3916, hsa-miR-507, hsa-miR-450b-5p, hsa-miR-3934-5p, hsa-miR-4795-5p, hsa-miR-6881-3p, hsa-miR-202-5p, hsa-miR-21-5p, hsa-miR-1298-5p, hsa-miR-431-5p, hsa-miR-589-3p,
hsa-miR-4276, hsa-miR-3065-5p, hsa-miR-19b-2-5p, hsa-miR-3973, hsa-miR-520d-5p, hsa-miR-4289, hsa-miR-192-3p, hsa-miR-5089-5p, hsa-miR-4704-3p, hsa-miR-943, hsa-miR-3666, hsa-miR-5196-5p, hsa-miR-6780a-3p, hsa-miR-1183, hsa-miR-4258, hsa-miR-3925-3p, hsa-miR-548aj-5p, hsa-miR-7702, hsa-miR-151a-3p, hsa-miR-4480, hsa-miR-575, hsa-miR-486-5p
